GO term: DNA synthesis involved in DNA replication
Species: Drosophila melanogaster
Database: Gene Ontology annotations
Description: Synthesis of DNA that is a part of the process of duplicating one or more molecules of DNA.
Identifier: GO:0090592
Parent terms: is a DNA biosynthetic process; part of DNA replication
Child terms with annotated genes: translesion synthesis (12); DNA synthesis involved in mitochondrial DNA replication (1)
Aspect: biological process
Evidence codes: IDA direct assay

Genes annotated directly (2):
- mtSSB (mitochondrial single stranded DNA-binding protein): involved in, IDA PMID:10329675; IDA PMID:15537632
- PolE1 (DNA polymerase epsilon subunit 1): involved in, IDA PMID:15135399

Further genes annotated to more specific terms (13):
- PolI (DNA polymerase iota)
- PCNA2 (Proliferating cell nuclear antigen 2)
- POLDIP2 (Polymerase (DNA-directed), delta interacting protein 2)
- PolZ2 (DNA polymerase zeta subunit 2)
- PolH (DNA polymerase eta)
- PolD3 (DNA polymerase delta subunit 3)
- PolD2 (DNA polymerase delta subunit 2)
- PolE2 (DNA polymerase epsilon subunit 2)
- Rev1 (DNA polymerase Rev1)
- mh (maternal haploid)
- PolZ1 (DNA polymerase zeta subunit 1)
- PolrMT (RNA polymerase mitochondrial)
- PCNA (Proliferating cell nuclear antigen)
